# genital tubercle mesenchyme of male

Organism: Mus musculus
Source: Alliance of Genome Resources curated wild-type expression
Aspect: anatomical structure

The genital tubercle mesenchyme of male (gtm) (TS:20-20) is the mesenchyme of the genital tubercle surrounding the epithelium of phallic urethra of male.

Genes expressed here (24):
- Aldoa (aldolase A, fructose-bisphosphate): (TS20, RNA in situ) PMID:27173853; (TS20, RNA in situ)
- Ano9 (anoctamin 9): (TS20, RNA in situ) PMID:27173853
- Ar (androgen receptor): (TS23, immunohistochemistry) PMID:16945680; (TS25, immunohistochemistry) PMID:16945680; 4 more
- Bnipl (BCL2/adenovirus E1B 19kD interacting protein like): (TS20, RNA in situ)
- C1qa (complement component 1, q subcomponent, alpha polypeptide): (TS20, RNA in situ) PMID:27173853
- Crygc (crystallin, gamma C): (TS20, RNA in situ)
- Ctnnb1 (catenin beta 1): (TS23, immunohistochemistry) PMID:26636186
- Dbndd2 (dysbindin domain containing 2): (TS20, RNA in situ)
- Dmd (dystrophin, muscular dystrophy): (TS20, RNA in situ) PMID:27173853
- Efnb2 (ephrin B2): (TS22, RNA in situ) PMID:41398470
- Esrrg (estrogen-related receptor gamma): (TS23, RNA in situ)
- Fgf10 (fibroblast growth factor 10): (TS22, immunohistochemistry) PMID:40072077
- Fkbp4 (FK506 binding protein 4): (TS26, RNA in situ) PMID:20605780
- Fkbp5 (FK506 binding protein 5): (TS24, RNA in situ) PMID:34074765
- Leat1 (lncRNA Efnb2 associated transcript 1): (TS24, RNA in situ) PMID:41398470
- Mafb (MAF bZIP transcription factor B): (TS21, RNA in situ) PMID:26636186; (TS22, RNA in situ) PMID:26636186; 5 more
- Mpeg1 (macrophage expressed gene 1): (TS20, RNA in situ) PMID:27173853
- Peg3 (paternally expressed 3): (TS23, RNA in situ)
- Pgr (progesterone receptor): (TS24, immunohistochemistry) PMID:17574608; (TS22, immunohistochemistry) PMID:17574608
- Six1 (sine oculis-related homeobox 1): (TS22, RNA in situ) PMID:23390542; (TS23, RNA in situ) PMID:23390542
- Six2 (sine oculis-related homeobox 2): (TS22, RNA in situ) PMID:23390542; (TS23, RNA in situ) PMID:23390542
- Smc2 (structural maintenance of chromosomes 2): (TS20, RNA in situ) PMID:27173853
- Sox7 (SRY (sex determining region Y)-box 7): (TS20, RNA in situ)
- Tbx4 (T-box 4): (TS23, RNA in situ)

Further genes annotated to more specific terms (41):
Ankrd22, Atp1b1, Cdh17, Cpm, Cxcl14, D930002L09Rik, Dkk1, Dlx5, Dlx6os1, Dlx6os3, Dsc3, Frzb, Gata3, Gja1, Hoxb13, Hs3st3b1, Igfbp2, Irs4, Isl1, Kcnab1, Lcor, Lef1, Lhx4, Msx1, Msx2,
Muc15, Myl9, Ndrg2, Nfib, Nr3c1, Pitx2, Plekhh1, Serpinb3b, Six6, Syt13, Tcf7, Tspan12, Upk3bl, Usf1, Wif1, Wnt5a

Identifier: EMAPA:29167
Parent terms: is a male reproductive system mesenchyme; is a genital tubercle mesenchyme; part of genital tubercle of male
Child terms with annotated genes: mesenchyme of distal genital tubercle of male (20); mesenchyme of glans of male genital tubercle (21); mesenchyme of proximal genital tubercle of male (10)
